Organism: Homo sapiens
Source: Enrichr library DisGeNET
Set type: genes associated with a disease
Resource: https://www.disgenet.org

Genes (16):
PKD1, GNAS, CEL, KRAS, PKHD1, PKD2, WDR19, SCT, VHL, RNF43, DZIP1L, NPHP3, CEACAM5, BRAF, RBM8A, PANDAR

Set: Pancreatic Cyst
